# HOXB2 (homeobox B2)

Organism: Homo sapiens
Source: ChEA3 tissue library, muscle
Content: genes co-expressed with the factor in samples of this tissue

Co-expressed genes (300):
HOXB7, RP11-403F21.4, EOLA2, ADAT3, TUBB4B, PORCN, PFN1, GTF2F1, FAM218A, KCTD5, OXSR1, ZNHIT2, DEPDC7, FTSJ1, CFAP20, MYEOV, HOXB6, PRDX1, RP11-435F17.3, B3GALNT2P1, SRRT, LRRC42, C8orf33, HOXB3, TERF2IP,
ZNF705A, ATP5MC1P4, PPP1R14B, PPP1R35, PABPN1, ALPG, SF3B4, WDR45B, ZNRF2P1, RGMB, MPDU1, KRT8P14, PRDM8, ZNF574, PRPF31, YRDC, DDIAS, CATSPER1, NECTIN3, KTI12, AL008723.1, CCDC137, C9orf40, TUBA1C, VPS37B,
HGS, ZNF668, HOXB4, LYPD6B, NT5C1B, ZNF705EP, ZNF705G, CCDC86, EXOSC4, FAM90A26, TRPC5OS, ALYREF, RP11-440D17.5, PRR23D2, FAM90A27P, FN3KRP, SIX2, ODC1, ATP13A2, PRR23D1, UBE2S, FADD, SNAPC2, CD274, ZNF705D,
LRRC17, KPNA2, RBMXP4, ZNF280A, ZNF217, EIF4A3, DUSP4, IRX3, CFL1, PRSS58, CAPNS1, AVPI1, KLF18, ZSCAN5C, FAM90A10, RP11-366M4.19, FAM90A2P, SIRT6, NXF1, ZNF296, ZSCAN5DP, DEFB119, EXOSC10, CD82, ZNF513,
C1DP2, EMC8, EIF6, RP11-265D19.6, PNP, ZNF408, RFPL3S, ELOF1, AC073135.3, VMA22, ARHGDIA, RNF26, FAM90A17, C1DP3, RAB35, ULBP3, CUZD1, GAS2L1, ZSCAN4, DBR1, COMMD5, BCL2L1, FOXD1, PRELID3BP4, HOXC13,
ALG1L9P, SRSF8, ACTN4, SERTAD1, TRIM51CP, PRR20A, PRR20B, PRR20D, PRR20E, AAR2, SH3GL1, SEMA7A, SLC25A39, RP11-680E19.2, RP11-432M8.8, ARL2BP, ATG101, RP11-466G12.2, HNRNPF, RP11-123G9.1, LYPD6, ALPL, PPME1, RP11-321E2.11, RP11-56P9.11,
ERCC2, TRIM51G, CDKN2AIP, TSEN34, AC004870.5, NCEH1, TRIM48, FAM90A25P, RP11-432M8.11, U2AF2, FAM90A28P, BYSL, RP11-432M8.13, RNF4, TRIM51HP, TRIM51DP, TRIM49B, TRIM53CP, EAF1, CTC-512J14.5, TMEM171, TRIM51, PRMT5, OLFML3, FRG2B,
STYK1, RP11-735A19.2, GPAA1, PRAMEF20, TRIM51BP, SLC25A1P5, RP11-60C6.5, RP11-107P7.1, FRG2EP, RP11-60C6.8, FBXL6, RP11-321E2.13, G6PC3, ACD, NFYA, ZSCAN5B, RPL7P35, HOXB5, RP11-432M8.2, RP11-60C6.6, MBD3L5, UTP3, GPBAR1, CCNA1, KLF16,
FRG2, PRAMEF8, MARCHF5, RFPL4B, CHMP1A, KHDC1P1, RP11-432M8.9, KIAA1191, RP11-432M8.17, TRIM49C, TRIM51FP, PRXL2B, PRAMEF15, RFPL1, RBM42, HNRNPCL2, NLRP4, PRR20C, ELAVL2, GPN1, MOSPD3, TMEFF2, PRELID3BP6, TRIM43B, KDM4E,
UBE2L3, CTB-25J19.1, DDA1, RP11-366M4.8, ASMTL, PRAMEF28P, MRGBP, TFDP1, PRAMEF6, PRAMEF33, BTG1, NT5C1B-RDH14, TRIM64, ZBTB45, HNRNPCL3, FAM90A23, VCF1, PRAMEF14, PRAMEF18, MYBL1, PRAMEF12, PRELID1, TRIM64B, TRAPPC14, KRT81,
PRAMEF26, RAB1B, PRAMEF1, TMEM191A, OVCA2, NEUROG2, ZNF416, DNAJA1, TRIM43, RP11-554D14.4, PRAMEF11, CHRNA1, PLCB3, YIPF3, CTR9, TRIM53BP, TRIM43CP, MBD3L2, AMMECR1L, TRIM64FP, PRAMEF17, NEFH, RP11-707M1.9, TPRX2, PGAM1,
SLC34A2, KRT19P1, PRAMEF5, RP11-56P9.4, ITPA, UBE2Q1, SSU72L4, PRAMEF7, TMEM256-PLSCR3, RP11-321E2.6, PRAMEF36P, DPPA3, CHN1, RP11-163O19.8, RFPL2, DUXA, ITPKA, PRAMEF9, TPRX1, LEUTX, EMP3, PKM, NCBP2, SSU72L5, REEP4
